GO term: hemoglobin biosynthetic process
Species: Drosophila melanogaster
Database: Gene Ontology annotations
Description: The chemical reactions and pathways resulting in the formation of hemoglobin, an oxygen carrying, conjugated protein containing four heme groups and globin.
Identifier: GO:0042541
Synonyms: haemoglobin biosynthesis; haemoglobin biosynthetic process; hemoglobin anabolism; hemoglobin biosynthesis; hemoglobin formation; hemoglobin synthesis
Parent terms: is a macromolecule biosynthetic process; is a hemoglobin metabolic process
Aspect: biological process
Evidence codes: IBA biological aspect of ancestor

Genes annotated directly (1):
- Alas (Aminolevulinate synthase): involved in, IBA
